16140930-Table1a
Homo sapiens, Harmonizome dataset GeneSigDB Published Gene Signatures

Study: PMID:16140930
Link: http://genesigdb.org/genesigdb/signaturedetail.jsp?signatureId=16140930-Table1a
Set type: PubMedID
Association: gene-PubMedID associations by PubMedID of publication reporting gene signature
Measurement: association by data aggregation

Genes (8):
- ALDH1A1 (aldehyde dehydrogenase 1 family member A1)
- EDEM1 (ER degradation enhancing alpha-mannosidase like protein 1)
- ELL2 (elongation factor for RNA polymerase II 2)
- GNB4 (G protein subunit beta 4)
- JCHAIN (joining chain of multimeric IgA and IgM)
- SOCS2 (suppressor of cytokine signaling 2)
- TP53INP1 (tumor protein p53 inducible nuclear protein 1)
- XBP1 (X-box binding protein 1)
